mitotic cytokinesis checkpoint signaling
Danio rerio, Gene Ontology annotations

A signaling process that contributes to a mitotic cell cycle checkpoint that detects a defect in cytokinesis and prevents further rounds of nuclear division until cytokinesis is completed.

Identifier: GO:0044878
Synonyms: mitotic cytokinesis checkpoint; signal transduction involved in mitotic cytokinesis checkpoint; signaling pathway involved in mitotic cytokinesis checkpoint; signalling cascade involved in mitotic cytokinesis checkpoint
Parent terms: is a mitotic cell cycle checkpoint signaling; is a negative regulation of G2/M transition of mitotic cell cycle
Aspect: biological process
Evidence codes: ISS sequence or structural similarity

Genes annotated directly (2):
- aurkb (aurora kinase B): involved in, ISS
- chmp4bb (charged multivesicular body protein 4Bb): involved in, ISS
